delayed parturition
Mus musculus, Mouse Genome Informatics, Mammalian Phenotype annotations of single-gene genotypes

the process of labor and delivery in female animals occurs later in gestation than expected or lack of progress in a labor already initiated

Identifier: MP:0012008
Parent terms: is a abnormal parturition

Genes whose perturbation gives this phenotype (6):
- Cenpb (centromere protein B): Cenpb<tm1Khac>/Cenpb<tm1Khac> PMID:10645947
- Dscam (DS cell adhesion molecule): Dscam<tm1.1Kzy>/Dscam<+> PMID:19261893
- Dux (double homeobox): Dux<em1Ditr>/Dux<em1Ditr> PMID:31806660
- Ldoc1 (regulator of NFKB signaling): Ldoc1<tm1.1Tmki>/Y PMID:25468940
- Ptgs1 (prostaglandin-endoperoxide synthase 1): Ptgs1<tm1Unc>/Ptgs1<tm1Unc> PMID:10944235; Ptgs1<tm1Unc>/Ptgs1<tm1Unc> PMID:18833324
- Tcf23 (transcription factor 23): Tcf23<em1Hoi>/Tcf23<em1Hoi> PMID:39014976
